# stereocilium bundle organization

Organism: Gallus gallus
Source: Gene Ontology annotations
Aspect: biological process
Evidence codes: IEA electronic annotation

A process that is carried out at the cellular level which results in the assembly, arrangement of constituent parts, or disassembly of a sensory hair cell stereocilium bundle.

Genes annotated directly (1):
- EMX2 (empty spiracles homeobox 2): involved in, IEA

Identifier: GO:0160194
Parent terms: is a cellular component organization
